Gene group: Snares (SNARE)
Species: Drosophila melanogaster
Database: FlyBase gene groups
Identifier: FBgg0000194
Child terms with annotated genes: R-snares (R-SNARE) (5); Q-snares (Q-SNARE) (20)

R-snares (R-SNARE) (5):
- nSyb (neuronal Synaptobrevin)
- Vamp7 (Vesicle-associated membrane protein 7)
- Syb (Synaptobrevin)
- Ykt6 (YKT6 v-SNARE)
- Sec22 (Secretory 22)

Q-snares (Q-SNARE) (20):
Syx13, Syx5, Snap29, Sec20, Membrin, Snap25, Use1, Bet1, Syx17, Syx8, Syx16, Syx18, Syx7, Syx4, Gos28, Snap24, Syx1A, Syx6, Vti1a, Vti1b
